MP_INCREASED_CIRCULATING_TUMOR_NECROSIS_FACTOR_LEVEL
Mus musculus, MSigDB 2026.2.Mm, Mammalian Phenotype Ontology

greater amount in the blood of a serum glycoprotein produced by activated macrophages and NK cells and involved in initiating local inflammatory responses, particularly by its action on the endothelium of local blood vessels; its actions result in increased vascular permeability and induction of expression of adhesion molecules on the endothelium

Exact source: MP:0008553

Members (89):
- Atp7b (ATPase, copper transporting, beta polypeptide)
- Trem2 (triggering receptor expressed on myeloid cells 2)
- Mvk (mevalonate kinase)
- Il27ra (interleukin 27 receptor, alpha)
- Tnf (tumor necrosis factor)
- Fos (Fos proto-oncogene, AP-1 transcription factor subunit)
- Dusp11 (dual specificity phosphatase 11 (RNA/RNP complex 1-interacting))
- Smpdl3b (sphingomyelin phosphodiesterase, acid-like 3B)
- Lgmn (legumain)
- Tmem106a (transmembrane protein 106A)
- Snrnp40 (small nuclear ribonucleoprotein 40 (U5))
- Itgal (integrin alpha L)
- Il18 (interleukin 18)
- Sting1 (stimulator of interferon response cGAMP interactor 1)
- Thbd (thrombomodulin)
- Ccl2 (C-C motif chemokine ligand 2)
- Prf1 (perforin 1 (pore forming protein))
- Hck (Hck proto-oncogene, Src family tyrosine kinase)
- Mavs (mitochondrial antiviral signaling protein)
- Slc2a6 (solute carrier family 2 (facilitated glucose transporter), member 6)
- Pcsk1 (proprotein convertase subtilisin/kexin type 1)
- Flt3 (FMS-like tyrosine kinase 3)
- Slamf6 (SLAM family member 6)
- Cyrib (CYFIP related Rac1 interactor B)
- Cd209d (CD209d antigen)
- Unc93b1 (unc-93 homolog B1, TLR signaling regulator)
- Hnrnpd (heterogeneous nuclear ribonucleoprotein D)
- Il10ra (interleukin 10 receptor, alpha)
- Trim38 (tripartite motif-containing 38)
- Ramp1 (receptor (calcitonin) activity modifying protein 1)
- Mir146 (microRNA 146)
- Nfil3 (nuclear factor, interleukin 3, regulated)
- Tbk1 (TANK-binding kinase 1)
- Psmb10 (proteasome (prosome, macropain) subunit, beta type 10)
- Parg (poly (ADP-ribose) glycohydrolase)
- Brd2 (bromodomain containing 2)
- Tnfrsf1b (tumor necrosis factor receptor superfamily, member 1b)
- Nfe2l2 (nuclear factor, erythroid derived 2, like 2)
- Itln1 (intelectin 1 (galactofuranose binding))
- Lif (leukemia inhibitory factor)
- Wwp2 (WW domain containing E3 ubiquitin protein ligase 2)
- Rc3h1 (RING CCCH (C3H) domains 1)
- Cd44 (CD44 antigen)
- Foxp3 (forkhead box P3)
- Lat2 (linker for activation of T cells family, member 2)
- Mefv (Mediterranean fever)
- Trex1 (three prime repair exonuclease 1)
- Ash1l (ASH1 like histone lysine methyltransferase)
- Tnfaip8l2 (tumor necrosis factor, alpha-induced protein 8-like 2)
- N4bp1 (NEDD4 binding protein 1)
- Ffar2 (free fatty acid receptor 2)
- Mertk (MER proto-oncogene tyrosine kinase)
- Stx11 (syntaxin 11)
- Rab27a (RAB27A, member RAS oncogene family)
- Traf2 (TNF receptor-associated factor 2)
- Nlrc3 (NLR family, CARD domain containing 3)
- Il10 (interleukin 10)
- Sh3bp2 (SH3-domain binding protein 2)
- Dusp22 (dual specificity phosphatase 22)
- C1qtnf4 (C1q and tumor necrosis factor related protein 4)
- Trp53 (transformation related protein 53)
- Prdx5 (peroxiredoxin 5)
- Dusp1 (dual specificity phosphatase 1)
- Zc3h12a (zinc finger CCCH type containing 12A)
- Nod2 (nucleotide-binding oligomerization domain containing 2)
- Tnfrsf1a (tumor necrosis factor receptor superfamily, member 1a)
- Adora2b (adenosine A2b receptor)
- Gpr101 (G protein-coupled receptor 101)
- Sectm1a (secreted and transmembrane 1A)
- Stat6 (signal transducer and activator of transcription 6)
- Cav1 (caveolin 1, caveolae protein)
- Tbc1d23 (TBC1 domain family, member 23)
- Tlr7 (toll-like receptor 7)
- Cfhr1 (complement factor H-related 1)
- Nfkbia (nuclear factor of kappa light polypeptide gene enhancer in B cells inhibitor, alpha)
- Ncoa3 (nuclear receptor coactivator 3)
- Ube2s (ubiquitin-conjugating enzyme E2S)
- Trim8 (tripartite motif-containing 8)
- Osmr (oncostatin M receptor)
- Ldlr (low density lipoprotein receptor)
- Stk38 (serine/threonine kinase 38)
- Sirt3 (sirtuin 3)
- Sod1 (superoxide dismutase 1, soluble)
- Tmem268 (transmembrane protein 268)
- Gt(ROSA)26Sor (gene trap ROSA 26, Philippe Soriano)
- Nlrp3 (NLR family, pyrin domain containing 3)
- Il1r1 (interleukin 1 receptor, type I)
- Fasl (Fas ligand)
- Marchf2 (membrane associated ring-CH-type finger 2)
